spermatogenic failure 6
Homo sapiens, GenCC gene-disease validity submissions

Identifier: MONDO:0007060

Genes (1):
- SPATA16 (spermatogenesis associated 16): limited (autosomal recessive, Labcorp Genetics (formerly Invitae)) PMID:282790 PMID:17847006; moderate (autosomal recessive, PanelApp Australia) PMID:17847006 PMID:27086357
